Organism: Danio rerio
Source: Gene Ontology annotations
Aspect: biological process
Evidence codes: IBA biological aspect of ancestor

Genes annotated directly (1):
- swt1 (SWT1 RNA endoribonuclease homolog): involved in, IBA

GO term: nuclear mRNA surveillance of mRNP export
The set of processes involved in identifying and degrading incorrectly formed or aberrant nuclear mRNPs docked at the nuclear pore complex prior to export to the cytoplasm.
Identifier: GO:0071032
Synonyms: nuclear mRNA catabolic process of mRNAs in aberrant mRNPs; nuclear mRNA quality control of mRNAs in aberrant mRNPs
Parent terms: is a nuclear mRNA surveillance
